Organism: Homo sapiens
Source: Enrichr library DepMap WG CRISPR Screens Broad CellLines 2019
Set type: genes whose CRISPR knockout reduces the fitness of a cancer cell line
Resource: https://depmap.org/

Genes (456):
ESCO2, CHD8, SCAF8, PGPEP1, RBM27, SCAND1, POTEI, KCTD10, PRODH, SSR2, ALG6, BLTP2, CEBPE, ITGB5, TSC22D2, TEAD4, PCED1B, C8orf33, TUBD1, KDSR, TAF5L, PRKCI, TEAD3, ARMC6, BORCS5,
MRTFA, TP53BP2, GPR6, UGCG, ALG5, THUMPD1, MARCHF6, TAF6L, CCZ1B, PRPF39, GART, TBP, ZEB1, COG7, ESPN, SGPP1, SLC3A2, SEMA4B, FRS2, ID2, SPRING1, EAF1, TM7SF2, EMC6, TM2D1,
SLC35C1, IGSF3, GTF2F1, NTF3, TADA2B, HEXIM1, SREBF2, ZNF91, GTF2H2, ASB6, PEX1, GON4L, LMAN2, RAB10, RBM23, RAB1B, KIF18B, FGFR1OP2, SAMD4B, DYNC1LI2, BRD1, REC8, STEAP3, TOX4, GGCX,
MINDY2, B4GALT7, ATIC, UQCC1, FNDC3B, HAPLN4, RANBP1, ZNF335, TNS3, ATMIN, RAB1A, ELP4, MGAT1, PROCA1, KAT7, TMEM82, CYP4F11, BRD8, CNEP1R1, STT3B, LCE1E, NDST1, BTBD3, MTCH2, SOS1,
KRTAP19-3, DDX19B, DLST, MSRB1, NME2, ACSL3, RAD1, YPEL1, CDH2, GCSH, XYLT2, YTHDF2, B3GALT6, UCHL5, EXT1, PIGH, PTP4A2, TRNAU1AP, TMEM208, LAMTOR1, IHO1, MIMS1, CAPS, SLC38A2, DIAPH3,
IPPK, BOLA2, DPM1, ACTR3, PRP4K, TMEM165, B3GAT3, JTB, ZNF367, UBALD1, CHKA, PCNX3, PIGV, VPS36, TRIM49C, LIMS1, POLR1G, TLCD1, TMEM167A, RBM18, SLC39A9, LUC7L2, SUPT3H, ASH2L, PAICS,
GPHRA, UXS1, PGRMC2, DROSHA, TVP23C, ATXN7L3, JUN, PRAMEF5, UBN2, GPR137C, RSAD1, B4GALT3, WWTR1, SPAG5, IRS2, OGDH, NSD1, DPM3, NUP58, COIL, TWF1, PARD3, PALB2, OR3A3, TLE3,
H4C12, SEC23IP, UBE2G2, ZNF100, XRCC1, EIPR1, C19orf25, ZGRF1, MED16, JHY, HOMER3, TAF12, POLE3, NFE2L2, RBX1, TMED7, C16orf86, EHD1, SDHAF1, TMCO6, MAP3K7, BRAT1, ASPM, UBE2S, OSBP,
RPL22L1, HEATR3, RER1, GGNBP2, CEP135, BORCS8, YAP1, GANAB, VPS52, GEMIN2, RNF103, HSPA13, NBPF15, UBE2J2, STRA13, DPPA2, INO80B, TSR3, SACK1E, OST4, PFAS, LIN54, AMFR, SPTSSA, CPAP,
PIGS, GTF3C3, ENSA, LSM10, PARD6B, KMT2D, LCN6, CERS2, OR1E2, CAB39, SCNM1, KMT2B, OR8A1, TMED9, MSL1, PARN, TIGD1, COG6, DDN, CAMLG, ZC3H13, MEX3A, MED24, BICDL2, TEPSIN,
TMED10, CLCC1, PDCL, BCL2L2, SNRPB2, USP19, TADA1, H3-3B, UBE2K, CREBBP, NFKBIB, VPS16, BTF3, CDCA3, ADAT3, SHOC2, DOLPP1, EAPP, IPO5, LIN52, SLC2A1, TRAPPC13, YJEFN3, RFFL, PLAGL2,
TM9SF3, MBNL1, FGFR1, UGP2, EED, ACTN4, DHX35, WBP4, TMEM97, PAGR1, STT3A, LTB4R2, FLOT1, SLC10A7, VPS54, SSR1, PAXIP1, SERF2, SPAG9, GPR61, CDS2, HS6ST1, CTC1, ZFR, CA5A,
AMD1, USH1G, TSLIG1, SLMAP, EMC2, SREBF1, USE1, ALDH18A1, FHIP2A, C1orf74, PI4KB, MEAF6, KCNJ4, TFPT, ILK, CCDC144A, DCAF15, RPL35A, WDR83, QKI, PMM2, PLEKHN1, SRD5A3, OGFR, CLK2,
TRMT61A, CYB5B, ZSWIM7, ZNF629, ARHGAP1, TRAPPC2L, CHTOP, NEMF, ASF1A, COG5, PFDN4, AHCYL1, UBE2Z, CD2BP2, SAP130, CCDC107, TM9SF4, LINC02875, DDX39B, ARPC2, SCAF4, SSR3, SLC4A7, GPR179, EXT2,
OR2A1, ARF3, C3orf38, SYNCRIP, RPL13A, ALG8, SUCO, FLII, ARHGEF7, NPIPB5, EGLN2, MLX, PAN2, DHX29, ZNF133, STN1, UBFD1, PIAS1, BTAF1, ZBTB7A, BET1, CABIN1, ICMT, WASF2, CDYL,
ELMO2, AP1M1, WRAP53, FDX1, RXRA, CERT1, HS2ST1, ACD, LARP4, SLC35B2, DNAJC13, CTDNEP1, RANBP3, ADSS2, CRAMP1, SLC20A2, MED25, UPF3A, TBC1D28, PTAR1, SP2, VPS4B, KRAS, DHX38, CPAMD8,
SPNS1, SPATA31A5, TM9SF2, PKN2, ABT1, ITGAV, CYFIP1, CBLN1, DLG5, MOGS, FAM186A, SLC39A10, GABPB1, APC, EXOC2, RHEB, CDK4, WDR54, CCDC106, POC1A, TOMM70, GET4, SPTLC2, NUFIP1, GGT1,
FOXK1, PSPC1, SUPT7L, FBXO28, SQSTM1, KIAA1143, SMARCA5, NPIPA5, TFAP4, PDCD6IP, RBM4, SUPT20H, KCNK4, OVCA2, AAK1, PXN, RPIA, MYADM, ELOVL1, TMEM41B, TRMT6, H2BC18, PTP4A1, OR4N2, PIGO,
RPP25L, CNIH1, TAF1A, PGM3, SSB, BTBD9

Gene list: Li-7
